Factor: PHIP (PHIP subunit of CUL4-Ring ligase complex)
Species: Homo sapiens
Database: ChIP-Atlas target genes
Method: ChIP-seq peaks within 1 kb of the transcription start site, averaged over public experiments; at most 1,000 genes are listed

Genes ranked by mean peak score (1000):
B4GALT7, MTRNR2L8, SLX4IP, DUS1L, MTRNR2L2, TOP3B, USP31, GET4, SNAP47, JMJD4, TOR1AIP1, SLMAP, IPO4, RAD54L2, CDK5RAP2, DMAP1, NDUFS7, WDR11, MRPL44, ACSF3, SMG8, RPS7, PEX3, ADAT2, METTL3,
GTF2H2, CXXC1, NR1H2, TMEM94, MRPL21, IGHMBP2, MED23, GTF2H2C_2, GTF2H2C, USP30, VPS25, DRG2, COPS7B, KAT7, DPY19L4, C17orf75, WDR24, MRPL40, HIRA, PRRG2, NOSIP, RGPD2, RGPD1, JRK, STX16,
FRA10AC1, MAF1, SEC13, LEMD2, TACO1, PSMF1, MRPL16, DCAF10, ZER1, AAR2, PRPSAP1, TSPAN10, NPLOC4, NME1-NME2, NME1, C7orf25, ING4, CDK5RAP1, UTP3, TMEM101, SLX9, SZRD1, C1orf174, SSBP1, VPS13B,
TBC1D17, AKT1S1, GTF3C3, SLC39A13, TTC4, NDUFS3, KBTBD4, UBE3B, ZNF165, NELFB, GOLGA3, CPSF1, TDP2, ACOT13, C18orf21, TMEM41A, SLC39A3, C10orf88, COMMD2, NOXA1, EDC4, MRPL58, MKRN2, PTBP1, PIH1D2,
NKAPD1, AURKAIP1, SLC68A1, TPGS1, STX18, ADPRHL1, VPS9D1, NDUFS2, TOMM40L, PLEKHM3, GEMIN7, LAMP1, CCAR2, PRR14, TTLL11, AGK, CUEDC2, MTMR9, SAR1B, TATDN3, NSL1, MAN2C1, ATE1, MCMBP, TUT1,
MTBP, MRPL13, ZNF408, ARHGAP1, TVP23B, PCID2, CUL4A, KLHL20, WDR36, NUP107, CRADD, SF3A3, MRPS31, TRIP4, TMEM242, ZNF205, CCDC124, DEDD, AP3S2, BBS1, NDUFB3, HYCC2, MITD1, SLC24A1, INTS14,
MRPL3, MRPS18C, HELQ, RPL29, BMS1, SDF4, B3GALT6, SUPT7L, SLC4A1AP, NDUFC2-KCTD14, NDUFC2, MTIF2, NSFL1C, RRP15, BRF2, NUF2, ZBTB45, CSTF2T, ALG10B, SMARCD2, CCDC97, INTS5, NSA2, GFM2, SF3B6,
FAM228B, IFT56, DCP1A, NR1H3, ACP2, HEMK1, CCDC57, DSTYK, REXO4, RBM28, ITGB3BP, EFCAB7, NUDCD3, TOR1A, TYW2, SLC44A1, STOML2, PRKCSH, ODAD3, ZNF484, EIF3F, CSTPP1, PDCD6, INTS12, GSTCD,
ZNF770, MCOLN1, EIF2D, IMP4, VMA22, SELENOH, PSMG3, DDX1, PSMB5, TIGD1, EIF4E2, TSLIG3B, ZNF747, KANSL3, NMNAT1, LZIC, MCAT, MTRNR2L9, GALK2, COPS2, CPEB4, MRPL1, TEFM, AP5Z1, EXD2,
INO80B, RTTN, DNAJC25-GNG10, DNAJC25, AQR, IPPK, SDHAF3, TUBD1, RPS6KB1, TM9SF4, TBC1D13, RUVBL1, SEC22B, ZNF649, SUGCT, MPLKIP, TUBGCP3, TBL3, FAM227B, DTWD1, DNAJC24, DCDC1, TRMU, OTUD7B, RAB18,
COX16, TMEM222, ACTR8, EEFSEC, USPL1, HMGB1, YJU2, RTEL1, ATPAF1, MPHOSPH10, MCEE, CYREN, CARD8, ZMPSTE24, TXNDC15, TBC1D19, DYNC2I2, FBXO31, RBBP5, ANKRD40, SLC35A3, GTF3C5, SLX1B, SLX1A, BOLA2B,
BOLA2, LSG1, PDCD6IP, MAP1LC3B, GTF2H4, KRR1, SCAND1, EIF1AD, BANF1, IFTAP, THEM4, CPPED1, SYT7, RRM1, SCYL3, VPS16, PCED1A, SKIC2, NELFE, MNAT1, SLC33A1, NARS1, SNRPB, GAA, CCNC,
RFXANK, BORCS8, AMDHD2, ZNF609, MRPS34, EME2, WASHC2C, SNRPD3, GUCD1, BAX, NDUFA12, C8orf33, NUP54, NCDN, KIAA0319L, E2F6, DARS2, CENPL, HUS1, FEM1B, UQCC6, UBA5, ACAD11, RAB7A, MKRN3,
TBC1D30, GNS, BANP, PREPL, CAMKMT, RCAN1, CLCN7, NDUFAF1, MTR, CAMLG, RPL12, LRSAM1, BOLA2-SMG1P6, HACD2, SPHK2, ZSCAN22, TIMM9, KIAA0586, STRIP1, TSSC4, EXOSC4, TRUB2, COQ4, TRDMT1, NOL12,
KCTD5, FBXW8, UFD1, CDC45, ERCC6L2, PEF1, KPTN, ISY1-RAB43, ISY1, TNPO3, ATP6V0D1, PEMT, ZC3HC1, MED18, FAM193B, CCDC174, WASHC2A, OPA1, EXOSC2, HNRNPA1L2, MRPS23, TEPSIN, NDUFAF8, POLR3B, NOL8,
CENPP, KATNB1, NOP16, HIGD2A, ZDHHC6, VTI1A, UBA52, HEXA, ZCCHC4, ZFP37, CD2BP2, C19orf53, ALG10, ZNF791, ZNF490, DAB1, STK40, RNF6, PHB2, CAPS2, WDR83OS, WDR83, ALKBH3, TMEM131, DPAGT1,
ZNF688, ARL6IP4, USP21, CNNM2, SHLD1, GRPEL2, ZNF579, RACGAP1, MBTPS2, TSEN15, TIGD6, HMGXB3, MTOR, POLR2J3, SLC25A21, KIF22, CFAP298-TCP10L, CFAP298, OMA1, PPP6R1, TYW1B, CAMK1D, RPL37, YIPF2, TIMM29,
KIF15, KIAA1143, NUP35, LIG4, FBXO22, ABHD13, VPS35L, YBEY, DEPTOR, ADI1, CGGBP1, C3orf38, INO80C, MLEC, RPS20, GBA1, MTSS1, MCM3AP, ZNF350, LMAN2, MIGA1, HEXD, POLR2J, TXNDC9, EIF5B,
SPPL3, NFKBIL1, ATP6V1G2, DHX33, KLHL32, MRPL54, APBA3, MRPL39, GPR137, KCNJ4, PIGQ, PPIP5K2, PHKA2, GIN1, SUFU, WDR25, WARS1, ANAPC5, TRAPPC2L, GALNS, ACTR1A, ANTKMT, RSU1, RPUSD4, SIRAL1,
PIGL, EPS15, TMA16, THAP10, LRRC49, SIRAL2, FADD, ZNF524, PNISR, FIZ1, PPP1R12B, BLOC1S5, CRELD2, ALG12, TOPORS, RPS19, METTL9, VPS45, KDSR, PRSS27, ZBTB17, PSMD8, TMEM144, CASZ1, ANGEL2,
SLC25A32, DCAF13, ZNF554, NKAP, NBPF1, GHITM, PTP4A3, PPIL3, NIF3L1, WIZ, TZMP1, TACC2, IGF2R, AARS2, NRBP2, LRWD1, ALKBH4, VWA8, MRPL48, GLI4, RAD9A, MAP2K5, DNAH2, TMED10, ZNF668,
ZNF646, USP3, TMEM217, TBC1D22B, DNAJC11, TRIM65, RETREG2, CNPPD1, CDC16, PCYT1A, WASHC5, NSMCE2, PAGR1, UNC5A, TSR3, GNPTG, NDUFB5, MRPL47, KLHL12, CNOT2, CLK3, SREK1IP1, EEF1AKMT4-ECE2, EEF1AKMT4, CWC27,
ALG3, ZBTB11, ATP6V1C1, ECH1, CLN3, TOMM22, ATP13A1, ZC3H6, TCF7L1, TJP3, TRMT11, OGFOD2, FOXF1, PPP6R2, COPS4, RASAL1, VPS52, RPS18, THAP1, PSMD11, RCBTB1, AHCYL1, WWOX, DLX4, ATG5,
BROX, AIDA, LRRC37A3, AGO3, XKR9, PHF11, LACTB2, SMG5, TDRD7, PRPF18, LRRC59, SMARCD1, PPIL1, PEX7, C15orf40, USP19, TXN2, PUS10, PEX13, ADGRL1, UFC1, PTCD1, CPSF4, DPP9, TAF5,
MEIG1, TTLL12, THOC3, SEC11A, SPNS1, LAS1L, COA6, GDF5, CEP250, NUP153, SP6, KCTD1, MCRIP1, R3HCC1, HPS1, DGAT1, PRPF40B, ZMAT2, RGS19, OPRL1, SHOC2, BBIP1, MARCHF8, UBE2Q1, ADPRS,
EHMT1, PEX2, FNDC3A, RMND1, DCPH1, FUZ, ALG8, OSGEPL1, SUMF1, INTS10, TMEM68, TGS1, NCBP3, KNSTRN, CCDC3, TMEM129, TACC3, HERC3, PCBD1, ANKRD26, MRPL38, ZNF581, TYW1, SBDS, TMEM171,
MTHFSD, PLD3, C19orf47, ASB6, PTPRM, PCGF3, SNRPE, NEURL2, CTSA, SENP1, PFKM, RABEP1, ATP6V1G1, GKAP1, VMA12, SLC38A7, POLDIP2, TMEM17, OXR1, DRAP1, CD24, C11orf68, DNAJC2, AFTPH, CIAO3,
INAFM2, MAP3K4, MAFG, FARSA, FANCM, PRORP, PPP2R3C, FBXL19, KMT2A, MFF, NUP188, DOLK, FGFR2, CATSPERG, NPAS4, HOXC13, TBC1D14, CHCHD2, THAP4, HYI, GNPDA1, ATG4B, MTRF1, ZNF740, CSAD,
YJU2B, B9D1, PIGV, WDR7, USH1G, COX19, SYS1, PTPRE, ELP3, FAXC, ZNF302, CHMP6, USE1, SMCO4, RPL38, TMBIM4, PYURF, PIGY, AP2B1, ZFP62, TRMO, COG2, SURF6, PLXNA2, NSUN4,
FBXW2, ZNF641, SUGP2, ARMC6, TM9SF1, MVB12A, ICMT, NSMCE4A, CIZ1, CPQ, SRRM3, SMIM8, PLEKHA1, NAGPA, TSC2, NTHL1, SNRPD1, RABIF, WDR70, TTI2, DNM1, COPS9, MRPL36, NELFA, ANKRD46,
COQ9, CIAPIN1, RNF125, OXSM, NGLY1, RFX2, ENOSF1, STMP1, RPA2, ERICH6, COQ3, FOXO6, KMT2C, RBM17, COMMD4, GPAM, HPS3, ABLIM1, PDRG1, EEF1AKMT2, NOC4L, DDX51, CCDC125, STARD3, OTOP2,
TRAM1, AIP, CAMTA1, PSD, SLC25A44, MAPK7, XPO6, NAA20, MATCAP2, GOSR2, GAL, BPTF, LRRC58, CHMP2B, GYG1, EFHD1, PDCD2, KAT5, LRATD2, CCNT1, ZNF696, GON4L, SLC1A3, HOXB7, SDR42E1,
GPR137B, TEX261, PREB, IMPA1, ZNF286A, ZCCHC3, RNF130, OSGEP, APEX1, RPL22, MFAP3L, ERBB2, ARLN, ARL8B, POLR2C, NBN, ELF2, PLA2G7, FOXN3, LAPTM4A, BCL2, ATXN7L2, ZNF585A, BCL11B, DISP3,
TLK1, SCRIB, ZNF704, HDAC4, TRAPPC9, DTNB, SNX15, DIAPH1, ASPSCR1, DUSP11, ZNF195, SLC16A7, PDK2, RPL5, POR, GPR157, PGAP3, EPB41L5, MED4, ZFAND4, SPAG8, SEC14L1, RGPD6, HSP90AA1, ANAPC11,
ALYREF, VPS33A, POLG, FBXO38, CEP112, SRP68, MPDU1, LOC100996842, WWP2, TBC1D5, YIPF3, TAS1R1, POLR1C, NOL9, COLEC11, PPP1R11, NCAPD2, ATP6V0B, ARC, LSM5, PHF12, MLST8, IKZF3, PIGK, VPS26C,
PRRG4, DDX18, MGA, HSPA12A, FAAH, HELZ, ANKRD12, FGFBP3, ZNF780A, DVL2, CLDN23, SNF8, TSLIG3A, RBM12B, NR5A2, PNPO, ZBTB40, PRKAG2, PRKAB1, NUDCD1, GIT2, LAMTOR1, SPPL2B, LSM7, EMC4,
TEX2, HARS2, HARS1, HEMK2, SLC66A2, ATXN7L1, OSBPL11, GFUS, MTHFR, CLCN6, NOTUM, RGL1, EGLN2, ZNF384, PGAM5, FECH, LAMC2, WDR81, RPL6, OSCAR, NDUFA3, TMEM69, COPS8, LTN1, RNF213,
C8orf76, MRPL51, OTUB2, CCNJL, SPATA33, USF1, LSM11, CTSD, RAB3IL1, ZDHHC23, TRUB1, AGBL3, TOLLIP, RRAGD, PLD6, ATP6V1H, CRTC1, VPS4B, TMEM54, CD55, TAB3, SLC35A5, ATG3, PNPLA6, SNRNP200,
WWP1, UBAC1, RAB31, CHSY1, FDXACB1, FHIP2A, CFAP68, SH2B1, RAB29, COMMD9, SPRING1, RNFT2, POFUT3, SLC36A1, GFM1, TIGD2, PXDC1, DPH7, DEF8, TMEM168, FDXR, DNAJB6, TMEM14B, PARVA, MTMR8,
MYBL1, TNFAIP3, ZNF517, TOMM20L, FAF1, EFR3A, ZNF292, SMAP1, EFNA2, RNF144B, MARCHF7, CSDE1, WNT6, GSTO2, GDPD5, MTMR4, PLCG2, TRNAU1AP, CYRIB, MTHFD2L, FIG4, AK9, AGO1, MVD, MRPL12
